Organism: Homo sapiens
Source: Enrichr library DisGeNET
Set type: genes associated with a disease
Resource: https://www.disgenet.org

Genes (73):
- ABCC11 (ATP binding cassette subfamily C member 11)
- ABCC8 (ATP binding cassette subfamily C member 8)
- ALDOA (aldolase, fructose-bisphosphate A)
- BANK1 (B cell scaffold protein with ankyrin repeats 1)
- BDNF (brain derived neurotrophic factor)
- CCL2 (C-C motif chemokine ligand 2)
- CD163 (CD163 molecule)
- CDA (cytidine deaminase)
- CDR3 (Cerebellar degeneration-related autoantigen-3)
- CXCL12 (C-X-C motif chemokine ligand 12)
- CXCL8 (C-X-C motif chemokine ligand 8)
- DKK1 (dickkopf Wnt signaling pathway inhibitor 1)
- ENO1 (enolase 1)
- ERAP1 (endoplasmic reticulum aminopeptidase 1)
- ERAP2 (endoplasmic reticulum aminopeptidase 2)
- FCGR2A (Fc gamma receptor IIa)
- FCGR2B (Fc gamma receptor IIb)
- FCGR2C (Fc gamma receptor IIc (gene/pseudogene))
- FLVCR2 (FLVCR choline and putative heme transporter 2)
- HFE (homeostatic iron regulator)
- HLA-A (major histocompatibility complex, class I, A)
- HLA-B (major histocompatibility complex, class I, B)
- HLA-C (major histocompatibility complex, class I, C)
- HLA-DRB1 (major histocompatibility complex, class II, DR beta 1)
- IFNG (interferon gamma)
- IL10 (interleukin 10)
- IL17A (interleukin 17A)
- IL1A (interleukin 1 alpha)
- IL1B (interleukin 1 beta)
- IL1R2 (interleukin 1 receptor type 2)
- IL2 (interleukin 2)
- IL23A (interleukin 23 subunit alpha)
- IL23R (interleukin 23 receptor)
- IL37 (interleukin 37)
- IL6 (interleukin 6)
- IL6R (interleukin 6 receptor)
- IL7 (interleukin 7)
- IRF1 (interferon regulatory factor 1)
- KIR3DL2 (killer cell immunoglobulin like receptor, three Ig domains and long cytoplasmic tail 2)
- MAMDC4 (MAM domain containing 4)
- MCAM (melanoma cell adhesion molecule)
- MEFV (MEFV innate immunity regulator, pyrin)
- MICA (MHC class I polypeptide-related sequence A)
- NGF (nerve growth factor)
- NLRP2 (NLR family pyrin domain containing 2)
- NOD2 (nucleotide binding oligomerization domain containing 2)
- NPPA (natriuretic peptide A)
- PADI2 (peptidyl arginine deiminase 2)
- PADI4 (peptidyl arginine deiminase 4)
- PSMB9 (proteasome 20S subunit beta 9)
- RBM45 (RNA binding motif protein 45)
- RUNX2 (RUNX family transcription factor 2)
- RUNX3 (RUNX family transcription factor 3)
- S100A8 (S100 calcium binding protein A8)
- SEC16A (SEC16 homolog A, endoplasmic reticulum export factor)
- SETD1A (SET domain containing 1A, histone lysine methyltransferase)
- SETD2 (SET domain containing 2, histone lysine methyltransferase)
- SFTPA2 (surfactant protein A2)
- SLPI (secretory leukocyte peptidase inhibitor)
- SMAD1 (SMAD family member 1)
- SOST (sclerostin)
- STAT1 (signal transducer and activator of transcription 1)
- TIRAP (TIR domain containing adaptor protein)
- TLR2 (toll like receptor 2)
- TNC (tenascin C)
- TNF (tumor necrosis factor)
- TNFRSF11A (TNF receptor superfamily member 11a)
- TNFRSF11B (TNF receptor superfamily member 11b)
- TNFSF11 (TNF superfamily member 11)
- TNFSF15 (TNF superfamily member 15)
- TNFSF8 (TNF superfamily member 8)
- TPMT (thiopurine S-methyltransferase)
- VDR (vitamin D receptor)

Set: Spondylarthritis
